congenital heart block
Homo sapiens, Harmonizome dataset DISEASES Text-mining Gene-Disease Association Evidence Scores

OMIM mapping confirmed by DO. [SN]. (Human Disease Ontology, DOID_990)

Set type: disease
Association: gene-disease associations from automated text-mining of biomedical literature
Measurement: association by text-mining

Genes (130):
- CA5B (carbonic anhydrase 5B)
- TRIM21 (tripartite motif containing 21)
- RO60 (Ro60, Y RNA binding protein)
- SCN5A (sodium voltage-gated channel alpha subunit 5)
- SSB (small RNA binding exonuclease protection factor La)
- KCNQ1 (potassium voltage-gated channel subfamily Q member 1)
- LMNA (lamin A/C)
- HCN4 (hyperpolarization activated cyclic nucleotide gated potassium channel 4)
- KCNH2 (potassium voltage-gated channel subfamily H member 2)
- COLQ (collagen like tail subunit of asymmetric acetylcholinesterase)
- BLVRA (biliverdin reductase A)
- KCNE2 (potassium voltage-gated channel subfamily E regulatory subunit 2)
- SCN4B (sodium voltage-gated channel beta subunit 4)
- KCNE1 (potassium voltage-gated channel subfamily E regulatory subunit 1)
- HCN2 (hyperpolarization activated cyclic nucleotide gated potassium and sodium channel 2)
- TBX5 (T-box transcription factor 5)
- CACNA1G (calcium voltage-gated channel subunit alpha1 G)
- SNRNP70 (small nuclear ribonucleoprotein U1 subunit 70)
- NLE1 (notchless homolog 1)
- GJA5 (gap junction protein alpha 5)
- HLA-DRB1 (major histocompatibility complex, class II, DR beta 1)
- ERV3-1 (endogenous retrovirus group 3 member 1, envelope)
- NKX2-5 (NK2 homeobox 5)
- MYH6 (myosin heavy chain 6)
- KCNC1 (potassium voltage-gated channel subfamily C member 1)
- PTP4A1 (protein tyrosine phosphatase 4A1)
- ITGB1BP2 (integrin subunit beta 1 binding protein 2)
- ARHGAP24 (Rho GTPase activating protein 24)
- CALR (calreticulin)
- PIK3C2A (phosphatidylinositol-4-phosphate 3-kinase catalytic subunit type 2 alpha)
- GJA1 (gap junction protein alpha 1)
- NPPA (natriuretic peptide A)
- EMD (emerin)
- ACE (angiotensin I converting enzyme)
- TNNT2 (troponin T2, cardiac type)
- IGLV3-9 (immunoglobulin lambda variable 3-9)
- KCND3 (potassium voltage-gated channel subfamily D member 3)
- TPTE (transmembrane phosphatase with tensin homology)
- KCNJ8 (potassium inwardly rectifying channel subfamily J member 8)
- ADO (2-aminoethanethiol dioxygenase)
- ALDH4A1 (aldehyde dehydrogenase 4 family member A1)
- CAVIN2 (caveolae associated protein 2)
- DNAH8 (dynein axonemal heavy chain 8)
- RLN2 (relaxin 2)
- PLAT (plasminogen activator, tissue type)
- CACNA1C (calcium voltage-gated channel subunit alpha1 C)
- FBXL15 (F-box and leucine rich repeat protein 15)
- NODAL (nodal growth differentiation factor)
- SH3BP5 (SH3 domain binding protein 5)
- RRAD (RRAD, Ras related glycolysis inhibitor and calcium channel regulator)
- DTNA (dystrobrevin alpha)
- PLN (phospholamban)
- DMD (dystrophin)
- BCHE (butyrylcholinesterase)
- SLC6A15 (solute carrier family 6 member 15)
- RND3 (Rho family GTPase 3)
- CHM (CHM Rab escort protein)
- SLC35B2 (solute carrier family 35 member B2)
- SCN3A (sodium voltage-gated channel alpha subunit 3)
- RYR2 (ryanodine receptor 2)
- ADGRL4 (adhesion G protein-coupled receptor L4)
- CRYAB (crystallin alpha B)
- TGFB1 (transforming growth factor beta 1)
- BIN2 (bridging integrator 2)
- TRPM4 (transient receptor potential cation channel subfamily M member 4)
- IGLV2-8 (immunoglobulin lambda variable 2-8)
- CILK1 (ciliogenesis associated kinase 1)
- TIMELESS (timeless circadian regulator)
- SCN8A (sodium voltage-gated channel alpha subunit 8)
- TFAP2B (transcription factor AP-2 beta)
- PKP2 (plakophilin 2)
- CFD (complement factor D)
- HLA-DQA1 (major histocompatibility complex, class II, DQ alpha 1)
- TNNI3 (troponin I3, cardiac type)
- GATA4 (GATA binding protein 4)
- TERF2 (telomeric repeat binding factor 2)
- NPPB (natriuretic peptide B)
- LAMP2 (lysosome associated membrane protein 2)
- AADACL3 (arylacetamide deacetylase like 3)
- CYP27B1 (cytochrome P450 family 27 subfamily B member 1)
- PSAT1 (phosphoserine aminotransferase 1)
- IGLV5-52 (immunoglobulin lambda variable 5-52)
- IGLV3-10 (immunoglobulin lambda variable 3-10)
- ANXA6 (annexin A6)
- CSRP3 (cysteine and glycine rich protein 3)
- ZP3 (zona pellucida glycoprotein 3)
- IARS1 (isoleucyl-tRNA synthetase 1)
- ADRB1 (adrenoceptor beta 1)
- CRP (C-reactive protein)
- NGF (nerve growth factor)
- FDX1 (ferredoxin 1)
- GJC1 (gap junction protein gamma 1)
- SLC50A1 (solute carrier family 50 member 1)
- KCNA4 (potassium voltage-gated channel subfamily A member 4)
- EVC (EvC ciliary complex subunit 1)
- SIX2 (SIX homeobox 2)
- NKX6-2 (NK6 homeobox 2)
- APOH (apolipoprotein H)
- TBX3 (T-box transcription factor 3)
- EHF (ETS homologous factor)
- RNF112 (ring finger protein 112)
- ACOT13 (acyl-CoA thioesterase 13)
- LSS (lanosterol synthase)
- CALM3 (calmodulin 3)
- CALM2 (calmodulin 2)
- PPT1 (palmitoyl-protein thioesterase 1)
- FHL2 (four and a half LIM domains 2)
- CALM1 (calmodulin 1)
- GRHL1 (grainyhead like transcription factor 1)
- BBOX1 (gamma-butyrobetaine hydroxylase 1)
- MGAM (maltase-glucoamylase)
- MAP9 (microtubule associated protein 9)
- HLA-DOB (major histocompatibility complex, class II, DO beta)
- CXADR (CXADR cell adhesion molecule)
- MYL2 (myosin light chain 2)
- KCNJ12 (potassium inwardly rectifying channel subfamily J member 12)
- ZNF185 (zinc finger protein 185 with LIM domain)
- ACHE (acetylcholinesterase (Yt blood group))
- BTNL2 (butyrophilin like 2)
- SLC4A4 (solute carrier family 4 member 4)
- ADORA2A (adenosine A2a receptor)
- TLR7 (toll like receptor 7)
- TRPM7 (transient receptor potential cation channel subfamily M member 7)
- SPIC (Spi-C transcription factor)
- JMJD6 (jumonji domain containing 6, arginine demethylase and lysine hydroxylase)
- ENPEP (glutamyl aminopeptidase)
- OR10R2 (olfactory receptor family 10 subfamily R member 2)
- IGLV7-43 (immunoglobulin lambda variable 7-43)
- AMY2A (amylase alpha 2A)
- ABCC8 (ATP binding cassette subfamily C member 8)
